Transcription factor: ZNF804A (zinc finger protein 804A)
Species: Homo sapiens
Database: ChEA3 tissue library, colon
Content: genes co-expressed with the factor in samples of this tissue

Co-expressed genes (299):
LOX, GDF6, ITGA11, RP11-309L24.6, MAP1A, RAB3B, SERPINE2, NTM, PPP1R3C, BMPER, FBN1, GREM1, SPOCK1, IGFBP3, ITGB1P1, RP11-136F16.2, NEK7, LRRC17, VEGFC, CCDC80, VCAN, OR4F15, NRK, EXT1, PRKD1,
PCDHGC5, SCN9A, CDH2, DGKI, RP5-1046G13.2, FAM204CP, MFAP5, FRMD6, CDC42EP3, CDH6, EPHA5, ITGBL1, GLI2, BDNF, MAP1B, SEPTIN11, CCND1, FGF2, PCDHGA2, AC140725.8, SHISA3, CEP170, KCND2, TMEM47, SGIP1,
PDE1C, INHBA, ACTC1, AGKP1, FBN2, NDUFB10P2, DOK5, BNC1, VGLL3, PCDHGA7, TMEM178B, WWC2, FGF5, CALHM5, AC068491.3, ALKAL1, HMCN1, AC008522.1, MYH2, UACA, ANTXR1, RP11-57K17.1, MRAS, ARSB, FAM180A,
COL12A1, FST, FBLN5, DKK3, OR4F14P, LPAR1, DAB2, RND3, RTN4, AC009237.2, WI2-1896O14.1, AC006116.27, AK5, CALU, CYP1B1, GRIA3, C1orf198, ANGPT1, CMKLR2, SH2D5, ALDH1L2, EDA2R, UCHL1, RPS20P20, DDIT4L,
HEG1, TNFRSF11B, GALNT13, NID2, SGCD, SVEP1, ACAN, FAP, SGCB, COLEC10, MFGE8, ADAM12, PCDHGC4, RIMS1, CD44, NAV3, ZFHX4, MTAPP2, CLIP3, ACKR4, CDH11, ALCAM, ATP10A, CDR1, KCNK2,
MGARP, CYP2F2P, ELL2, DSEL, EPG5, ZMAT3, DLC1, RECK, PALM2AKAP2, PEA15, FN1, KRTAP1-5, NAV1, GMNC, PDCD1LG2, FRMPD4, PCDHGA12, AMIGO2, CTB-14A14.2, RP11-762B21.5, TPBG, AC133644.3, C8orf48, HIF1A, GPX8,
CALD1, BACE1, SULF1, CLMP, PKD2, GPR176, CAP2, SYNC, KATNAL1, PPP4R4, MN1, RGS7, ARSJ, ALPK2, EBAG9P1, TWSG1, MARCHF4, RNGTTP1, TMEM200A, DACT1, RPL12P20, CTD-2339M3.1, NDUFB11P1, POPDC3, SPDL1,
XYLT1, AC108463.2, KIAA1549L, LTBP2, KCNQ5, INSYN2B, HAS2, RP11-417N10.3, ARID5B, STK32B, LOXL3, TEAD1, RPS12P5, HS3ST3A1, LHFPL6, LSM12P1, AC090094.1, RP11-187C18.3, MTRNR2L6, STC2, MOXD1, RP11-272L13.4, PCDHGB4, MYBL1, ADAMTS12,
IKBIP, PAPPA, RAI14, SCUBE3, RP11-62J1.3, RP11-756G12.1, PTPN14, RPL23AP4, CTD-2372A4.1, PCDHGA4, TPM1, CTC-432M15.3, UBE2CP3, EVA1A, SLC16A2, PCDHGB9P, CACYBPP1, TSLIG3A, CCN3, RGS20, AC004945.1, RP11-111F5.2, ADAMTS5, CPA4, TRAM2,
RP11-81B10.2, PLPPR4, NALCN, RAPH1, CCN2, KIRREL1, COL8A1, DNAI3, OXTR, FGF1, SYPL2, ASAP1, RDH10, RTL9, RAP1BP1, RP11-395C17.1, DDAH1, SNAI2, FIGN, NLRP10, MTRNR2L8, CKAP4, LAYN, CRYAB, DKK2,
RP11-170N16.2, RP11-359H3.4, SCN8A, C2CD2, PCOLCE2, GSK3B, AL022397.1, PCDH10, ANXA5, H3P38, RGS4, BICC1, GPR68, TMEM263, FHOD3, MYO1B, FHIP2A, RSL24D1P8, SLC41A1, NREP, SPATA9, MORF4L1P7, MKX, B3GNT9, LAMC1,
HMGB3P7, RTL3, ERVV-2, CDH4, AR, RP11-328C8.2, FSTL1, RPL6P12, FMN2, PLPP4, NGF, HIPK2, TRIM32, RP11-114M1.3, NETO1, HSPB2, FOXE1, CHRM2, GLT8D2, CORO2B, CEP170P1, COPZ2, SLC9B2, SEC31A
